normal histone exchange at pericentric heterochromatin
Schizosaccharomyces pombe, PomBase single-locus phenotype annotations

A cellular process phenotype observed in the vegetative growth phase of the life cycle in which histone exchange occurs to a normal (i.e. indistinguishable from wild type) extent in regions of pericentric heterochromatin. Histone exchange is replacement, within chromatin, of resident histones or histone subunits with alternative, sometimes variant, histones or subunits.

Identifier: FYPO:0007001
Synonyms: normal histone exchange at centromeric heterochromatin; normal histone exchange at pericentric heterochromatin during vegetative growth
Parent terms: is a normal dynamic protein localization pattern

Genes whose perturbation gives this phenotype (2):
- ddb1 (protein Ddb1): ddb1delta (deletion, Other) PMID:26518661
- iec5 (Ino80 complex subunit Iec5): iec5delta (deletion, Other) PMID:33378674
